MP_INCREASED_INTERLEUKIN_10_SECRETION
Mus musculus, MSigDB 2026.2.Mm, Mammalian Phenotype Ontology

increase in the production or release of a cytokine produced by a variety of cell types, including T-cells, monocytes, dendritic cells and epithelial cells that exerts a variety of effects on immunoregulation and inflammation

Exact source: MP:0008660

Members (35):
- Adam17 (a disintegrin and metallopeptidase domain 17)
- Ccl2 (C-C motif chemokine ligand 2)
- Ccr4 (C-C motif chemokine receptor 4)
- Cd300a (CD300A molecule)
- Cd44 (CD44 antigen)
- Clec4d (C-type lectin domain family 4, member d)
- Dpp3 (dipeptidylpeptidase 3)
- Dusp4 (dual specificity phosphatase 4)
- Flg (filaggrin)
- Gfi1 (growth factor independent 1 transcription repressor)
- Gpr34 (G protein-coupled receptor 34)
- Grem2 (gremlin 2, DAN family BMP antagonist)
- Grn (granulin)
- Gstt2 (glutathione S-transferase, theta 2)
- Havcr1 (hepatitis A virus cellular receptor 1)
- Hdac11 (histone deacetylase 11)
- Ifng (interferon gamma)
- Il13ra2 (interleukin 13 receptor, alpha 2)
- Itk (IL2 inducible T cell kinase)
- Lat2 (linker for activation of T cells family, member 2)
- Marchf7 (membrane associated ring-CH-type finger 7)
- Mefv (Mediterranean fever)
- Mgat5 (mannoside acetylglucosaminyltransferase 5)
- Mir155 (microRNA 155)
- Nfil3 (nuclear factor, interleukin 3, regulated)
- Nfkb2 (nuclear factor of kappa light polypeptide gene enhancer in B cells 2, p49/p100)
- Pilrb1 (paired immunoglobin-like type 2 receptor beta 1)
- Pink1 (PTEN induced putative kinase 1)
- Prf1 (perforin 1 (pore forming protein))
- Retnla (resistin like alpha)
- Rgs16 (regulator of G-protein signaling 16)
- Spp1 (secreted phosphoprotein 1)
- Tfpi2 (tissue factor pathway inhibitor 2)
- Tnfrsf21 (tumor necrosis factor receptor superfamily, member 21)
- Zc3h12d (zinc finger CCCH type containing 12D)
